Organism: Rattus norvegicus
Source: Rat Genome Database, Mammalian Phenotype annotations

Genes whose perturbation gives this phenotype (1):
- Lepr (leptin receptor): PMID:33568522

Further genes annotated to more specific terms (5):
Pmch, Angptl8, Dpp4, Krtcap3, Adcy3

Phenotype: abnormal energy expenditure
utilization of calories that differs from normal
Identifier: MP:0005450
Synonyms: abnormal energy efficiency; abnormal energy metabolism
Parent terms: is a abnormal energy homeostasis
Child terms with annotated genes: increased energy expenditure (2); decreased energy expenditure (4)
